Transcription factor: MTERF4 (mitochondrial transcription termination factor 4)
Species: Homo sapiens
Database: ChEA3 tissue library, cervix
Content: genes co-expressed with the factor in samples of this tissue

Co-expressed genes (300):
SLC26A3 TRPM3 TMEM25 PROCA1 CFAP74 PTRH2 ZNF197 CELA2A ZNF426 GOLGA1 BNIPL C1orf56 NUCLEOLINP1 RBM48 SCG5 CENATAC TENM1 COA8 FLJ42102 RP11-849F2.7 EXOSC3P1 KRABD2 C18orf32 HNRNPA1P35 ICAM4
SAP30BP ASB18 OPRM1 PRDM7 RABL2A RABL2B GP5 FADS6 NFKBIE GSTO2 DIPK1A KCND3 COX6B2 SPATA32 HNRNPA3P9 AC073065.3 LLPH UNC13C SMNDC1 GGCX TSLIG2 AK3P5 TPRKBP1 CMKLR2 TSACC
DUSP4 GNG7 KRT8P29 CEACAM22P CHMP1B SNIP1 PROZ MPLKIP TEFM TRNAU1AP NEGR1 MCF2L PBLD WDR83 CA14 CAND2 FAM180B PCID2 TUBD1 RPL7P35 SCN3B ITPRIP MKI67P1 RP11-59D5__B.3 SRRM1
PRR13P4 CDK11A L3MBTL4 AIRE KLB GPR26 ITGB1BP2 ITIH1 ST8SIA5 SLC23A1 MED28P1 CABLES2 COLEC11 LEAP2 MCCD1 RP11-391L3.5 SNAPC5 NALF1 MTHFD2L RP5-1107A17.2 FOXL1 TERF1 CELA2B GCSAML CTC-571O20.1
MORN4 RP11-744K17.8 MTRNR2L11 RP11-255B23.1 TBXT OLFM1 TMBIM7P DRC9 TRMT10B AKR1B1P6 GP1BA HYPK STMND1 GNAI2P2 ADAMTSL4 CMIP CCDC144CP TMEM39B AC073072.6 RP11-713C19.1 KLF10 AP000654.5 RP11-534P19.1 RFTN2 SLC26A5
HTRA4 SLA2 LYRM2 FOXC2 SLC25A2 RP11-618M23.1 RP11-294L11.1 PHOX2B SPDYE2B KLF3P2 TTLL9 LDLRAD4 FHL2 RP11-294J22.5 RP11-215G15.4 CAMK4 RP13-672B3.5 CH17-124M20.1 RP11-546B8.1 TMEM145 SMIM12 NECAP2 AC079305.5 PRKCE OPALIN
GAB3 SLC7A13 TTC21A LAX1 TKTL2 SPATA31G1 OR6X1 AC093107.7 LDHBP1 RP11-739N20.3 RP11-472E5.3 RCC2P8 ADARB2 CTD-2010I16.1 THEMIS3P PI4K2A KRT18P59 MGAT4C RP11-536C10.3 IFNA6 ONECUT3 RP5-1099C19.2 FCF1P6 TMPRSS7 VENTXP4
SDHAF2 SLC5A12 RP11-397P13.6 NDUFB5P1 AC019206.1 MTCO3P21 RPL7AP6 ZNF394 AC133644.3 RPL29P14 AGBL1 NUAK2 RPSAP67 TMEM190 SLC6A13 CEP68 RP5-930J4.5 KRT18P35 RP11-203I16.7 TMEM192 NDUFB10P1 RAPSN RP11-681L4.2 PON1 COP1P1
PRPF38A GHSR CTRC FBXW10 RP11-639E23.1 GNAT1 COL23A1 RP11-49I11.2 RHOXF2 TUBB1 TP53TG5 VHL EPS15P1 MLNR DUXAP6 NACA4P SLC8A3 ZNF547 RP11-434I12.5 RBPJL RP11-1084J3.1 AC007383.6 RPL7AP10 CRB2 ASB15
RP11-462D18.2 RP11-184C23.4 AC068491.3 OR2AE1 ZSCAN25 RRP8 METRNL SYF2P2 RP11-75N20.2 MATN4 AC013429.4 AP1B1P1 RP11-307A17.2 FAM120A2P RP11-553L6.3 RP4-597N16.1 BICD1P1 MOCS3 NATP UBA52P3 METTL25B CTD-2233C11.3 RP11-864J10.2 RPL21P12 DDX55
RPLP1P13 ARL10 ZNF620 RFKP2 RP11-112N19.1 DNAH17 OOEP SECISBP2 CYFIP2 RPL21P133 RP11-1109M24.13 AP000568.2 RP11-62E14.2 RP11-478H16.1 RP1L1 ARPC3P2 AC064836.3 ITIH2 RP1-313L4.4 RP11-235D19.2 CTD-2651B20.2 TERF1P1 RPS3AP35 RP11-310A13.2 RP11-696L21.2
TPM3P7 TIMM8B AC093166.1 IFNA7 RP11-395C3.1 TERF1P3 AC005477.1 TERF1P4 RAB3C RPL35AP19 AP000641.1 RPS23P3 UBE3AP2 RP11-478B9.2 RPL10L NRBF2P1 RP1-228H13.2 SMARCE1P3 HMGB1P29 RP1-182O16.2 RPS17P13 ZNF723 RP11-297B17.2 RP11-288G3.3 TRAV27
